# membrane insertase activity

Organism: Gallus gallus
Source: Gene Ontology annotations
Aspect: molecular function
Evidence codes: IBA biological aspect of ancestor; IEA electronic annotation; ISS sequence or structural similarity

Binds transmembrane domain-containing proteins and mediates their integration into a membrane.

Genes annotated directly (6):
- COX18 (COX18, cytochrome c oxidase assembly factor): enables, IEA; IBA
- EMC1 (ER membrane protein complex subunit 1): contributes to, IBA; IEA; ISS
- EMC7 (ER membrane protein complex subunit 7): contributes to, IEA
- MTCH1 (mitochondrial carrier 1): enables, IEA
- OXA1L (OXA1L mitochondrial inner membrane protein): enables, IEA; IBA
- TIMM22 (translocase of inner mitochondrial membrane 22): enables, IEA

Genes annotated directly: contributes to, IBA; IEA (4):
- EMC2 (ER membrane protein complex subunit 2)
- EMC3 (ER membrane protein complex subunit 3)
- EMC8 (ER membrane protein complex subunit 8)
- MMGT1 (membrane magnesium transporter 1)

Identifier: GO:0032977
Parent terms: is a protein carrier activity
